Organism: Homo sapiens
Source: Probes & Drugs

Targets (11):
- CYP2D6 (cytochrome P450 family 2 subfamily D member 6 (gene/pseudogene)): biochemical pActivity 6.75
- RORC (RAR related orphan receptor C): biochemical pActivity 5.35
- TNF (tumor necrosis factor): biochemical pActivity 6.2
- HTT (huntingtin): biochemical pActivity 5.55
- MAPT (microtubule associated protein tau): biochemical pActivity 4.75
- DDIT3 (DNA damage inducible transcript 3): biochemical pActivity 6.8
- FTL (ferritin light chain): biochemical pActivity 5.25
- S1PR2 (sphingosine-1-phosphate receptor 2): biochemical pActivity 5.42; cellular pActivity 6.11
- CYP2C19 (cytochrome P450 family 2 subfamily C member 19): biochemical pActivity 4.9
- NOD1 (nucleotide binding oligomerization domain containing 1): biochemical pActivity 6.46
- CYP2C9 (cytochrome P450 family 2 subfamily C member 9): biochemical pActivity 5.05

Compound: PD233784
